# prostate cancer (part 2 of 2)

Organism: Rattus norvegicus
Source: Rat Genome Database disease ontology annotations
Further genes annotated only to more specific terms: 656
Evidence codes: IDA direct assay; IEP expression pattern; IMP mutant phenotype; ISO sequence orthology; ISS sequence or structural similarity

A male reproductive organ cancer that is located in the prostate.

Genes annotated directly, continued:
- Maml1: ISO from ClinVar; ISO from ClinVar PMID:23265383
- Map2k5: ISO PMID:12618764
- Map2k7: ISO PMID:32601196
- Map3k7 (mitogen activated protein kinase kinase kinase 7): ISO PMID:17785553
- Mapk10: ISO from ClinVar; ISO from ClinVar PMID:23265383
- Mapk7: ISO PMID:18071319
- Mapt: ISO from ClinVar; ISO from ClinVar PMID:23265383
- Mdp1: ISO from ClinVar PMID:23265383
- Med1: ISO from ClinVar; ISO from ClinVar PMID:23265383
- Mir126a (microRNA 126a): ISO PMID:26677064
- Mir152: disease progression, ISO PMID:29723452
- Mir155: severity, ISO PMID:29630104
- Mir20a: ISO PMID:27650539
- Mir615: ISO PMID:29471894 | ameliorates, ISO PMID:29471894
- Mmp13: disease progression, ISO PMID:15517230
- Mmp15: disease progression, ISO PMID:15928670
- Mmp2 (matrix metallopeptidase 2): disease progression, ISO PMID:18329693
- Mmp7: IEP PMID:15894268
- Mrpl46 (mitochondrial ribosomal protein L46): ISO from ClinVar; ISO from ClinVar PMID:23265383
- Msh2: disease progression, ISO PMID:16217293
- Msh6: ISO from ClinVar PMID:25741868
- Msr1: susceptibility, ISO PMID:17903305
- mt-Nd1: ISO from ClinVar PMID:25741868
- Mtbp: ISO from ClinVar; ISO from ClinVar PMID:23265383
- Mthfr: ISO from ClinVar; ISO from ClinVar PMID:23265383
- Mtor: treatment, ISO PMID:23094058
- Muc1: severity, ISO PMID:16475027
- Muc17: ISO from ClinVar; ISO from ClinVar PMID:23265383
- Muc6: ISO from ClinVar; ISO from ClinVar PMID:23265383
- Mx1: susceptibility, ISO PMID:23438650
- Mxi1: ISO from ClinVar; ISO from OMIM; ISO PMID:7773287
- Myc: severity, ISO PMID:20140016 | susceptibility, ISO PMID:18483343
- Mycbp2: ISO from ClinVar; ISO from ClinVar PMID:23265383 | disease progression, ISO PMID:26408707
- Myh3: ISO from ClinVar PMID:23265383; ISO from ClinVar PMID:25741868
- Myh8: ISO from ClinVar PMID:23265383
- Mylk: ISO from ClinVar; ISO from ClinVar PMID:23265383
- Myo16 (myosin XVI): ISO from ClinVar; ISO from ClinVar PMID:23265383
- Myo1a: ISO from ClinVar; ISO from ClinVar PMID:23265383
- Myo6: ISO PMID:18543251
- Myocd: ISO from ClinVar PMID:23265383
- Myot: ISO from ClinVar PMID:23265383
- Myrf: ISO from ClinVar; ISO from ClinVar PMID:23265383
- Napb (NSF attachment protein beta): ISO from ClinVar; ISO from ClinVar PMID:23265383
- Nat1: susceptibility, ISO PMID:12355549
- Nat2: susceptibility, ISO PMID:12355549
- Nbn: ISO from ClinVar PMID:23265383; ISO from ClinVar PMID:25741868 | susceptibility, ISO PMID:14973119
- Ncoa1: disease progression, ISO PMID:14871982
- Ncoa2: ISO PMID:20166126
- Ncoa3: ISO PMID:20166126
- Ncoa4: ISO PMID:12368219 | severity, ISO PMID:15166229
- Necap2 (NECAP endocytosis associated 2): ISO from ClinVar; ISO from ClinVar PMID:23265383
- Nek9: ISO from ClinVar; ISO from ClinVar PMID:23265383
- Nelfcd: disease progression, ISO PMID:19945309
- Nell1: ISO from ClinVar; ISO from ClinVar PMID:23265383
- Neto2: ISO from ClinVar; ISO from ClinVar PMID:23265383
- Nfkb1 (nuclear factor kappa B subunit 1): susceptibility, ISO PMID:26068031; ISO PMID:26788504 | treatment, ISO PMID:28797847
- Nfkbia: ISO from ClinVar; ISO PMID:28041912 | disease progression, ISO PMID:23093296 | susceptibility, ISO PMID:26068031
- Nhs: ISO from ClinVar PMID:28492532
- Nkain2: ISO PMID:27588475
- Nlrp1a: ISO from ClinVar PMID:23265383; ISO from ClinVar PMID:28492532
- Nmd3 (NMD3 ribosome export adaptor): ISO from ClinVar; ISO from ClinVar PMID:23265383
- Nos3: disease progression, ISO PMID:16458450
- Notch3: ISO from ClinVar PMID:15364702
- Nr3c1: ISO from ClinVar; ISO from ClinVar PMID:23265383
- Nras: disease progression, ISO PMID:18334737
- Ntn4: ISO from ClinVar; ISO from ClinVar PMID:23265383
- Nwd1: ISO from ClinVar; ISO from ClinVar PMID:23265383
- Ogg1: susceptibility, ISO PMID:19914098; ISO PMID:24649009
- Ola1: ISO from ClinVar; ISO from ClinVar PMID:23265383
- Olfml3: ISO from ClinVar; ISO from ClinVar PMID:23265383
- Olr1096: ISO from ClinVar; ISO from ClinVar PMID:23265383
- Olr1537: ISO from ClinVar; ISO from ClinVar PMID:23265383
- Or14p1 (olfactory receptor family 14 subfamily P member 1): ISO from ClinVar; ISO from ClinVar PMID:23265383
- Or2t1: ISO from ClinVar; ISO from ClinVar PMID:23265383
- Or4c12: ISO from ClinVar; ISO from ClinVar PMID:23265383
- Or6k2: ISO from ClinVar; ISO from ClinVar PMID:23265383
- Or8k3: ISO from ClinVar; ISO from ClinVar PMID:23265383
- Pard3: ISO from ClinVar; ISO from ClinVar PMID:23265383
- Pcdha1: ISO from ClinVar PMID:23265383
- Pcdha10 (protocadherin alpha 10): ISO from ClinVar PMID:23265383
- Pcdha2: ISO from ClinVar PMID:23265383
- Pcdha3: ISO from ClinVar PMID:23265383
- Pcdha4: ISO from ClinVar PMID:23265383
- Pcdha5: ISO from ClinVar PMID:23265383
- Pcdha6: ISO from ClinVar PMID:23265383
- Pcdha7: ISO from ClinVar PMID:23265383
- Pcdha8: ISO from ClinVar PMID:23265383
- Pcdha9: ISO from ClinVar PMID:23265383
- Pcdhb1: ISO from ClinVar PMID:23265383
- Pcnx1: ISO from ClinVar; ISO from ClinVar PMID:23265383
- Pde1c: ISO from ClinVar; ISO from ClinVar PMID:23265383
- Pde6b: ISO from ClinVar; ISO from ClinVar PMID:23265383
- Pde7b: ISO from ClinVar; ISO from ClinVar PMID:23265383
- Pdgfrb: IMP PMID:17854058
- Pdp2: ISO from ClinVar; ISO from ClinVar PMID:23265383
- Pdpk1: treatment, ISO PMID:26294745
- Pebp1: ISO PMID:18722266
- Pgpep1: ISO from ClinVar; ISO from ClinVar PMID:23265383
- Phf2: ISO from ClinVar; ISO from ClinVar PMID:23265383
- Phf8: ISO PMID:22120715
- Phlpp1: disease progression, ISO PMID:18336616
- Pigh: ISO from ClinVar PMID:23265383
- Pik3ca: ISO from ClinVar PMID:17376864
- Pik3cb: disease progression, ISO PMID:18372911 | treatment, ISO PMID:20103642
- Pik3r1: ISO from ClinVar; ISO from ClinVar PMID:23265383 | disease progression, ISO PMID:18336616
- Pik3r2: ISO PMID:26677064
- Pkd2l1: ISO from ClinVar; ISO from ClinVar PMID:23265383
- Pkhd1: ISO from ClinVar PMID:23265383
- Plau: severity, ISO PMID:10024688
- Plb1: ISO from ClinVar; ISO from ClinVar PMID:23265383
- Plcb4: ISO from ClinVar; ISO from ClinVar PMID:23265383
- Plekha4: ISO from ClinVar; ISO from ClinVar PMID:23265383
- Plekhg1: ISO from ClinVar; ISO from ClinVar PMID:23265383
- Pmepa1 (prostate transmembrane protein, androgen induced 1): disease progression, ISO PMID:12907594
- Pms2: disease progression, ISO PMID:19124481
- Pnliprp1: ISO PMID:11384102
- Podn: ISO from ClinVar; ISO from ClinVar PMID:23265383
- Pole: ISO from ClinVar PMID:26467025
- Polk: ISO from ClinVar PMID:25741868
- Poln: ISO from ClinVar; ISO from ClinVar PMID:23265383
- Pon1: ISO PMID:23768700
- Ppp1r3c: ISO from ClinVar; ISO from ClinVar PMID:23265383
- Ppp2ca: ISO from ClinVar; ISO PMID:18336616
- Ppp2r5c: ISO from ClinVar; ISO from ClinVar PMID:23265383
- Ppp6r2: ISO from ClinVar; ISO from ClinVar PMID:23265383
- Pprc1: ISO from ClinVar; ISO from ClinVar PMID:23265383
- Prex1: ISO PMID:19305425
- Prex2: ISO from ClinVar; ISO from ClinVar PMID:23265383
- Prkd1: ISO from ClinVar; ISO from ClinVar PMID:23265383
- Prph2: ISO from ClinVar; ISO from ClinVar PMID:23265383
- Prss22: ISO from ClinVar; ISO from ClinVar PMID:23265383
- Psmc1: ISO from ClinVar; ISO from ClinVar PMID:23265383
- Pten: ISO from OMIM; ISO from ClinVar PMID:10232405; ISO from ClinVar PMID:10234502; 2 more | disease progression, ISO PMID:17700571; ISO PMID:18336616
- Ptgs2: susceptibility, ISO PMID:26788504
- Ptk2: ISO PMID:12242727
- Ptk2b: severity, ISO PMID:11204274
- Ptpn21: ISO from ClinVar; ISO from ClinVar PMID:23265383
- Ptpn3: ISO from ClinVar; ISO from ClinVar PMID:23265383
- Ptprd (protein tyrosine phosphatase, receptor type, D): ISO from ClinVar; ISO from ClinVar PMID:23265383
- Ptprn2: ISO from ClinVar; ISO from ClinVar PMID:23265383
- Pycr3: ISO from ClinVar; ISO from ClinVar PMID:23265383
- Rab11fip4: ISO from ClinVar; ISO from ClinVar PMID:23265383
- Rab33a: ISO from ClinVar PMID:23265383
- Rac2: ISO from ClinVar; ISO from ClinVar PMID:23265383
- Rad51c (RAD51 paralog C): ISO from ClinVar PMID:20400964
- Raf1 (Raf-1 proto-oncogene, serine/threonine kinase): disease progression, ISO PMID:15666389
- Raph1 (Ras association (RalGDS/AF-6) and pleckstrin homology domains 1): ISO from ClinVar; ISO from ClinVar PMID:23265383
- Rasal2: ISO from ClinVar; ISO from ClinVar PMID:23265383
- Rassf1: disease progression, ISO PMID:17960617
- Rb1 (RB transcriptional corepressor 1): ISO PMID:18383208
- Rbak: ISO from ClinVar PMID:23265383
- Rergl: ISO from ClinVar; ISO from ClinVar PMID:23265383
- Rhobtb2: ISO from ClinVar; ISO from ClinVar PMID:23265383
- Ripor3: ISO from ClinVar; ISO from ClinVar PMID:23265383
- Rlim: ISO from ClinVar; ISO from ClinVar PMID:23265383
- Rnasel: ISO PMID:12415269; ISO PMID:15040862; ISO from ClinVar PMID:25741868
- Rpl10l: ISO from ClinVar; ISO from ClinVar PMID:23265383
- Rps6kc1: ISO from ClinVar; ISO from ClinVar PMID:23265383
- Rpusd1: ISO from ClinVar; ISO from ClinVar PMID:23265383
- RT1-Db1: susceptibility, ISO PMID:10672954
- Rtel1 (regulator of telomere elongation helicase 1): susceptibility, ISO PMID:31762827
- Rubcnl: ISO from ClinVar; ISO from ClinVar PMID:23265383
- S100a3: ISO from ClinVar PMID:23265383
- Safb2: ISO from ClinVar; ISO from ClinVar PMID:23265383
- Sbno1: ISO from ClinVar; ISO from ClinVar PMID:23265383
- Scnn1a: ISO from ClinVar; ISO from ClinVar PMID:23265383
- Scrn1: ISO from ClinVar; ISO from ClinVar PMID:23265383
- Scube3: ISO from ClinVar; ISO from ClinVar PMID:23265383
- Sdhc: ISO from ClinVar PMID:25741868
- Sdk1: ISO from ClinVar; ISO from ClinVar PMID:23265383
- Serpinb3a (serpin family B member 3A): ISO from ClinVar; ISO from ClinVar PMID:23265383
- Setd5: ISO from ClinVar PMID:24680889 | severity, ISO PMID:30616239
- Setdb1: ISO PMID:24556744
- Sez6l: ISO from ClinVar; ISO from ClinVar PMID:23265383
- Sf3b3: ISO from ClinVar; ISO from ClinVar PMID:23265383
- Sgk3: ISO from ClinVar PMID:23265383
- Shcbp1l: ISO from ClinVar; ISO from ClinVar PMID:23265383
- Si: ISO from ClinVar; ISO from ClinVar PMID:23265383
- Sirt1: disease progression, ISO PMID:23038275
- Skic3: ISO from ClinVar; ISO from ClinVar PMID:23265383
- Skil: ISO from ClinVar; ISO from ClinVar PMID:23265383
- Skp2: disease progression, ISO PMID:19450994
- Slc13a3 (solute carrier family 13 member 3): ISO from ClinVar PMID:23265383; ISO from ClinVar PMID:25741868
- Slc16a2: ISO from ClinVar; ISO from ClinVar PMID:23265383
- Slc25a22 (solute carrier family 25 member 22): ISO from ClinVar; ISO from ClinVar PMID:23265383
- Slc25a32: ISO from ClinVar PMID:28492532
- Slc25a47: ISO from ClinVar; ISO from ClinVar PMID:23265383
- Slc2a4rg: ISO from ClinVar; ISO from ClinVar PMID:23265383
- Slc34a1: ISO from ClinVar; ISO from ClinVar PMID:23265383
- Slc35c1: ISO from ClinVar; ISO from ClinVar PMID:23265383
- Slc35g1: ISO from ClinVar; ISO from ClinVar PMID:23265383
- Slc46a3: ISO from ClinVar; ISO from ClinVar PMID:23265383
- Slc5a2: ISO from ClinVar PMID:23265383; ISO from ClinVar PMID:25741868
- Slc5a7: ISO from ClinVar; ISO from ClinVar PMID:23265383
- Slc6a9: ISO from ClinVar PMID:23265383; ISO from ClinVar PMID:28492532
- Slc8a3: ISO from ClinVar; ISO from ClinVar PMID:23265383
- Slco1b2: disease progression, ISO PMID:21625523
- Smad3 (SMAD family member 3): disease progression, ISO PMID:17908958
- Smad9: ISO PMID:15042598
- Smarca2: disease progression, ISO PMID:17075831
- Smarca4: disease progression, ISO PMID:17075831
- Smug1: ISO from ClinVar; ISO from ClinVar PMID:23265383
- Snrpe: severity, ISO PMID:22740892
- Sorbs1: ISO from ClinVar; ISO from ClinVar PMID:23265383
- Sorcs1: ISO from ClinVar; ISO from ClinVar PMID:23265383
- Sos1: ISO PMID:19724911
- Sox9: ISO from ClinVar; ISO from ClinVar PMID:23265383
- Spata18 (spermatogenesis associated 18): ISO from ClinVar; ISO from ClinVar PMID:23265383
- Specc1l: ISO from ClinVar PMID:23265383
- Spink1: severity, ISO PMID:17306443
- Spop: ISO from ClinVar PMID:23265383; ISO from ClinVar PMID:24508459
- Src: disease progression, ISO PMID:19447874
- Srd5a1: IEP PMID:16818707; IMP PMID:16818707; ISO PMID:16818707 | disease progression, ISO PMID:17720776
- Srd5a2: ISO PMID:12949937 | susceptibility, ISO PMID:10501358
- Srebf2: ISO PMID:15026365 | disease progression, ISO PMID:15026365
- Ssbp2: ISO from ClinVar; ISO from ClinVar PMID:23265383
- St8sia6: ISO from ClinVar; ISO from ClinVar PMID:23265383
- Stat3: treatment, ISO PMID:15374974
- Stat5a (signal transducer and activator of transcription 5A): disease progression, ISO PMID:23660011
- Stat6: disease progression, ISO PMID:17705178
- Stk11 (serine/threonine kinase 11): ISO from ClinVar PMID:25741868
- Stx8: ISO from ClinVar; ISO from ClinVar PMID:23265383
- Stxbp1: ISO from ClinVar; ISO from ClinVar PMID:23265383
- Sufu: ISO from ClinVar PMID:23265383; ISO from ClinVar PMID:28492532
- Sult1a1: ISO PMID:14973106
- Sult2a1: severity, ISO PMID:22542949
- Sv2b: ISO from ClinVar; ISO from ClinVar PMID:23265383
- Sycp2: ISO from ClinVar; ISO from ClinVar PMID:23265383
- Syngr1: ISO from ClinVar; ISO from ClinVar PMID:23265383
- Tcf3: severity, ISO PMID:22564737
- Tcf7: severity, ISO PMID:28220803
- Tcf7l2: ISO PMID:24961829 | disease progression, ISO PMID:25678841
- Terc: ISO PMID:14614009
- Tert: ISO PMID:17108213
- Tex14: ISO from ClinVar; ISO from ClinVar PMID:23265383
- Tf: ISO from ClinVar; ISO from ClinVar PMID:23265383
- Tff1: ISO PMID:10458410 | disease progression, ISO PMID:16467092
- Tff2: disease progression, ISO PMID:16467092
- Tff3: disease progression, ISO PMID:16467092
- Tfrc: ISO PMID:15514585
- Tg: ISO from ClinVar; ISO from ClinVar PMID:23265383
- Tgfb1: ISO PMID:1289674
- Tgfbr3: ISO from ClinVar; ISO from ClinVar PMID:23265383
- Thbs1: IEP PMID:16076702
- Thbs3: ISO from ClinVar PMID:23265383
- Thrb: ISO PMID:18336598
- Timp2: ISO PMID:17325663 | disease progression, ISO PMID:18329693
- Timp3: disease progression, ISO PMID:15928670
- Tle5: ISO PMID:28178391
- Tlr2: susceptibility, ISO PMID:22311043
- Tmco5a: ISO from ClinVar; ISO from ClinVar PMID:23265383
- Tmeff2: ISO PMID:15299075 | disease progression, ISO PMID:16500022
- Tmem183a: ISO from ClinVar; ISO from ClinVar PMID:23265383
- Tmem230: ISO from ClinVar; ISO from ClinVar PMID:23265383
- Tmem94 (transmembrane protein 94): ISO from ClinVar; ISO from ClinVar PMID:23265383
- Tnf: ISO PMID:19851870
- Tnfrsf8: ISO from ClinVar; ISO from ClinVar PMID:23265383
- Top2a: ISO PMID:18347174
- Topors: ISO from ClinVar; ISO from ClinVar PMID:23265383
- Tp53 (tumor protein p53): ISO from ClinVar PMID:12826609 | disease progression, ISO PMID:18225585
- Tp63: ISO from ClinVar PMID:23265383; ISO from ClinVar PMID:28492532
- Tp73: ISO PMID:15492805
- Trim28 (tripartite motif-containing 28): ISO from ClinVar; ISO from ClinVar PMID:23265383
- Trim34: ISO from ClinVar PMID:23265383
- Trim5: ISO from ClinVar PMID:23265383
- Triml1 (tripartite motif family-like 1): ISO from ClinVar; ISO from ClinVar PMID:23265383
- Trip12: ISO from ClinVar; ISO from ClinVar PMID:23265383
- Trpc1 (transient receptor potential cation channel, subfamily C, member 1): ISO from ClinVar; ISO from ClinVar PMID:23265383
- Trpc4: ISO from ClinVar; ISO from ClinVar PMID:23265383
- Trpm3: ISO from ClinVar; ISO from ClinVar PMID:23265383
- Trrap: ISO from ClinVar; ISO from ClinVar PMID:23265383
- Tsg101: ISO PMID:9444960
- Tshz3: ISO from ClinVar; ISO from ClinVar PMID:23265383
- Tsnaxip1 (translin-associated factor X interacting protein 1): ISO from ClinVar; ISO from ClinVar PMID:23265383
- Tspan5: ISO from ClinVar; ISO from ClinVar PMID:23265383
- Tspy1: ISO PMID:16618725
- Ulk2: ISO from ClinVar; ISO from ClinVar PMID:23265383
- Urb2: ISO from ClinVar; ISO from ClinVar PMID:23265383
- Usf2: ISO from ClinVar; ISO from ClinVar PMID:23265383
- Ush2a: ISO from ClinVar PMID:23265383
- Usp48: ISO from ClinVar; ISO from ClinVar PMID:23265383
- Vcan: ISO from ClinVar PMID:23265383
- Vdac1: ISO PMID:28977864
- Vdr: susceptibility, ISO PMID:19255064
- Vegfa: ISO PMID:19576799
- Vhl: ISO from ClinVar PMID:20952280
- Wdfy3: ISO from ClinVar; ISO from ClinVar PMID:23265383
- Wdr49: ISO from ClinVar; ISO from ClinVar PMID:23265383
- Wfdc1: ISO PMID:15305342 | disease progression, ISO PMID:15305341
- Wif1: ISO PMID:14517837
- Wnt2: ISO PMID:14517837
- Xiap: ISO PMID:19415464 | disease progression, ISO PMID:17947468
- Xrcc1: susceptibility, ISO PMID:17491266
- Ythdc2: ISO from ClinVar; ISO from ClinVar PMID:23265383
- Zfhx3: ISO from OMIM | susceptibility, ISO PMID:15750593; ISO PMID:16637072
- Zfp184: ISO from ClinVar; ISO from ClinVar PMID:23265383
- Zfp287: ISO from ClinVar; ISO from ClinVar PMID:23265383
- Zfp39: ISO from ClinVar PMID:23265383; ISO from ClinVar PMID:25741868
- Zkscan1: ISO from ClinVar; ISO from ClinVar PMID:23265383
- Zmat3: ISO from ClinVar; ISO from ClinVar PMID:23265383
- Znf48: ISO from ClinVar; ISO from ClinVar PMID:23265383
- Zp4: ISO from ClinVar; ISO from ClinVar PMID:23265383
- Zscan2: ISO from ClinVar; ISO from ClinVar PMID:23265383

Genes annotated directly: ISO from ClinVar (58):
Abtb3, Aldh9a1, Ankrd12, Arhgef40, Catspert, Cd2, Chd2, Chic1, Col24a1, Cttnbp2, Ddx50, Ddx60, Dhdh, Dock2, Dock5, E2f1, Elovl5, Emilin1, Epsti1, Fbxl5, Get3, Grid1, Hepacam2, Kntc1, Kprp,
Lcor, Lmln, Lrp1, Mcc, Mtnap1, Myo18a, Oit3, Oxa1l, Pak4, Palm2akap2, Pde3a, Pdk4, Pik3cg, Pitx2, Ppip5k2, Rapgefl1, Rcc2, Rundc1, Sack1c, Serpinb13, Sgsm2, Siglecf, Slc30a2, Smarcc2, Taok3,
Tubb3, Umodl1, Unc79, Usp28, Uvrag, Vkorc1l1, Wwc3, Zdhhc8

Genes annotated directly: ISS from MouseDO (4):
Kras, Msmb, Tgfbr2, Nkx3-1

Shown not to apply (9):
- Nfkbia : no association, ISO PMID:26068031; ISO PMID:26834482
- Ar : no association, ISO PMID:15479493
- Sult1a1 : no association, ISO PMID:18368507
- Brca1 : no association, ISO PMID:10398279
- Smarca4 : no association, ISO PMID:12684665
- Sult2a1 : no association, ISO PMID:16617014
- Igfbp3 : no association, ISO PMID:15006930
- Fgfr2 : no association, ISO PMID:11069376
- Comt : no association, ISO PMID:17507624

Identifier: DOID:10283
Synonyms: cancer of prostate; cancer of the prostate; malignant tumor of prostate; malignant tumor of the prostate; prostate cancers; prostatic cancer
Parent terms: is a male reproductive organ cancer; is a Prostatic Neoplasms
Child terms with annotated genes: prostate carcinoma (146); prostate malignant phyllodes tumor (1); Prostate Cancer, Somatic (5); Prostate Cancer/Brain Cancer Susceptibility (1); Familial Prostate Cancer (619)
